TEX15
Homo sapiens, miEAA, miRTarBase mature

microRNAs (2):
- hsa-miR-186-5p
- hsa-miR-16-5p
